microRNA set: SUMOylation of RNA binding proteins
Species: Homo sapiens
Database: miEAA, miRPathDB Reactome mature

microRNAs (28):
- hsa-miR-376a-2-5p
- hsa-miR-4475
- hsa-miR-4312
- hsa-miR-5007-5p
- hsa-miR-15b-5p
- hsa-miR-184
- hsa-miR-503-5p
- hsa-miR-1203
- hsa-miR-1180-3p
- hsa-miR-16-5p
- hsa-miR-30a-3p
- hsa-miR-652-3p
- hsa-miR-4533
- hsa-miR-624-5p
- hsa-miR-218-5p
- hsa-miR-3161
- hsa-miR-186-5p
- hsa-miR-6757-3p
- hsa-miR-708-5p
- hsa-miR-8067
- hsa-miR-328-3p
- hsa-miR-5003-5p
- hsa-miR-423-3p
- hsa-miR-635
- hsa-miR-125b-5p
- hsa-miR-6508-5p
- hsa-miR-324-5p
- hsa-miR-106b-3p
